Organism: Macaca fascicularis
Source: singleCellBase
Tissue: Heart

Markers, PMID 32371953 (2):
- CD68 (CD68 molecule)
- CD83 (CD83 molecule)

Cell type: Imm, Heart
Papers: A single-cell transcriptomic landscape of primate arterial aging
